Organism: Homo sapiens
Source: Harmonizome dataset InterPro Predicted Protein Domain Annotations
Set type: protein domain
Association: protein-protein domain associations by sequence similarity to domain signatures
Measurement: association by computational motif search

Genes (10):
DNTT, OAS1, OAS2, OAS3, PAPOLA, PAPOLB, PAPOLG, TENT4A, TENT4B, TUT4

Gene list: Nucleotidyl transferase domain
Link: https://www.ebi.ac.uk/interpro/entry/IPR002934
